Disease: B-lymphoblastic leukemia/lymphoma with hyperdiploidy
Species: Homo sapiens
Database: Orphanet rare diseases and associated genes
Identifier: ORPHA:585936
Parent terms: is a B-lymphoblastic leukemia/lymphoma with recurrent genetic abnormality

Associated genes (2):
- GATA3 (GATA binding protein 3): major susceptibility factor, PMID:23996088 PMID:24141364 PMID:24203929
- PIP4K2A (phosphatidylinositol-5-phosphate 4-kinase type 2 alpha): major susceptibility factor, PMID:23996088
